Organism: Homo sapiens
Source: Probes & Drugs

Targets (7):
- DNAB: biochemical pActivity 4.51
- GAA (alpha glucosidase): biochemical pActivity 4.4
- ALDH1A1 (aldehyde dehydrogenase 1 family member A1): biochemical pActivity 7.0
- FBXO3 (F-box protein 3): biochemical pActivity 4.75
- L3MBTL1 (L3MBTL histone methyl-lysine binding protein 1): biochemical pActivity 6.35
- RAD51 (RAD51 recombinase): biochemical pActivity 5.36
- FFP: biochemical pActivity 5.0

Compound: PD229783
